Phenotype: decreased lymphocyte chemotaxis
Species: Mus musculus
Database: Mouse Genome Informatics, Mammalian Phenotype annotations of single-gene genotypes
Description: reduction in the directed movement of a lymphocyte in response to an external stimulus
Identifier: MP:0031207
Synonyms: reduced lymphocyte chemotaxis
Parent terms: is a decreased cell chemotaxis; is a abnormal lymphocyte chemotaxis

Genes whose perturbation gives this phenotype (3):
- Arhgap45 (Rho GTPase activating protein 45): Arhgap45<em1Ciphe>/Arhgap45<em1Ciphe> PMID:33719206
- Gmfg (glia maturation factor, gamma): Gmfg<tm1Jyw>/Gmfg<tm1Jyw> PMID:34673932
- Rab13 (RAB13, member RAS oncogene family): Rab13<tm1.1Ktg>/Rab13<tm1.1Ktg> PMID:25074980
